# Ileus

Organism: Homo sapiens
Source: Enrichr library DisGeNET
Set type: genes associated with a disease
Resource: https://www.disgenet.org

Genes (16):
CRH, HMOX1, CAVIN1, FOXP3, SLC6A8, MUC1, SLC26A9, MMP9, EWSR1, CFTR, HRAS, MUC5AC, EFEMP2, WT1, SOX10, FBLN5
